Drugs and their targets in the Therapeutic Target Database (DSigDB)
Organism: Homo sapiens

CHEMBL6470: inhibitor of MAOB
selegiline: antagonist of TACR1; drug s of TACR1, MAOB; inhibitor of MAOB
Chalcone: inhibitor of MAOB
Aldisin: inhibitor of MAP2K1
CHEMBL356164: inhibitor of MAP2K1
CHEMBL209793: inhibitor of MAP2K1
Oroidin: inhibitor of MAP2K1
Reversine: inhibitor of MAP2K1, ADORA3
Trametinib: drug s of MAP2K2
UNII-CZP9GB25HO: drug s of MAP3K1
hydrochloric acid: inhibitor of MAP3K1
U 0126: inhibitor of MAP3K1, MAP3K2
FR-180204: inhibitor of MAPK1
AGN-PC-0NHH2X: inhibitor of MAPK1
9-(4-HYDROXYPHENYL)-2,7-PHENANTHROLINE: inhibitor of MAPK10
NSC-656158: inhibitor of MAPK10, MAOA
VX-702: inhibitor of MAPK12; drug s of MAPK12
VX-745: inhibitor of MAPK12, MAPK14, MAPK11; drug s of MAPK12
CHEMBL1088750: inhibitor of MAPK12; drug s of MAPK12
SCIO469: inhibitor of MAPK12; drug s of MAPK12
Dilmapimod: inhibitor of MAPK12, MAPK14; drug s of MAPK12, MAPK14
RWJ-68354: inhibitor of MAPK12, MAPK14, MAPK11
CHEMBL279416: inhibitor of MAPK12, MAPK14, MAPK11
CHEMBL198563: inhibitor of MAPK14
CHEMBL198334: inhibitor of MAPK14
TRIAZOLOPYRIDINE: inhibitor of MAPK14
6-(4-fluorophenyl)sulfanyl-7H-purine: inhibitor of MAPK14
2-CHLOROPHENOL: inhibitor of MAPK14
CHEMBL199174: inhibitor of MAPK14
SureCN6662063: inhibitor of MAPK14
CHEMBL199074: inhibitor of MAPK14
SureCN6659707: inhibitor of MAPK14
1H-Purine, 6-(phenylthio)-: inhibitor of MAPK14
3-[2-(pyridin-4-yl)ethyl]-1H-indole: inhibitor of MAPK14
3-(1-NAPHTHYLMETHOXY)PYRIDIN-2-AMINE: inhibitor of MAPK14
4-[1-(cyclopropylmethyl)-4-(4-fluorophenyl)-1h-imidazol-5-yl]pyrimidin-2-amine: inhibitor of MAPK14
CHEMBL198832: inhibitor of MAPK14
(5-AMINO-1-PHENYL-1H-PYRAZOL-4-YL)(PHENYL)METHANONE: inhibitor of MAPK14
CHEMBL1091737: inhibitor of MAPK14
Losmapimod: inhibitor of MAPK14; drug s of MAPK14
